# Photophobia

Organism: Homo sapiens
Source: Human Phenotype Ontology gene annotations

Excessive sensitivity to light with the sensation of discomfort or pain in the eyes due to exposure to bright light.

Genes with this phenotype in their diseases (312):
- SLC45A2: Oculocutaneous albinism type 4 (ORPHA:79435, frequent)
- SAT1 (spermidine/spermine N1-acetyltransferase 1): Keratosis follicularis spinulosa decalvans (ORPHA:2340, occasional)
- CRB1: Leber congenital amaurosis (ORPHA:65, frequent); Retinitis pigmentosa (ORPHA:791, very frequent)
- TRIM32: Bardet-Biedl syndrome (ORPHA:110, frequent)
- TNF: migraine (OMIM:157300)
- CST6 (cystatin E/M): ectodermal dysplasia 15, hypohidrotic/hair type (OMIM:618535, 2/2)
- RNF113A: Trichothiodystrophy (ORPHA:33364, occasional)
- FOXC2: Lymphedema-distichiasis syndrome (ORPHA:33001, very frequent); lymphedema-distichiasis syndrome (OMIM:153400, 10/49)
- ZEB1 (zinc finger E-box binding homeobox 1): Posterior polymorphous corneal dystrophy (ORPHA:98973, very rare)
- XPA: Xeroderma pigmentosum (ORPHA:910, occasional)
- PDE6B: Retinitis pigmentosa (ORPHA:791, very frequent)
- SLC24A5 (solute carrier family 24 member 5): oculocutaneous albinism type 6 (OMIM:113750, 1/1); Oculocutaneous albinism type 6 (ORPHA:370097, very frequent)
- GJB2: KID syndrome (ORPHA:477, frequent); autosomal dominant keratitis-ichthyosis-hearing loss syndrome (OMIM:148210, 1/1)
- CC2D2A: Retinitis pigmentosa (ORPHA:791, very frequent)
- TOPORS: Retinitis pigmentosa (ORPHA:791, very frequent)
- LTBP2: glaucoma 3, primary congenital, D (OMIM:613086); Congenital glaucoma (ORPHA:98976, frequent)
- SLC6A19: Hartnup disease (ORPHA:2116, frequent)
- USP45: Leber congenital amaurosis (ORPHA:65, frequent)
- AP3B1: Hermansky-Pudlak syndrome 2 (OMIM:608233, 2/2)
- OCA2: Oculocutaneous albinism type 2 (ORPHA:79432, frequent)
- TUB: Retinitis pigmentosa (ORPHA:791, very frequent)
- ESR1: migraine (OMIM:157300)
- RD3: Leber congenital amaurosis (ORPHA:65, frequent)
- IQCB1: Leber congenital amaurosis (ORPHA:65, frequent)
- TUBB4B: Leber congenital amaurosis (ORPHA:65, frequent); Leber congenital amaurosis with early-onset deafness (OMIM:617879, 2/6)
- GUCA1B: Retinitis pigmentosa (ORPHA:791, very frequent)
- RHO: Retinitis punctata albescens (ORPHA:52427, frequent); Retinitis pigmentosa (ORPHA:791, very frequent)
- BBS7: Bardet-Biedl syndrome (ORPHA:110, frequent)
- ERCC8: Cockayne syndrome type 3 (ORPHA:90324, occasional); Cockayne syndrome type 1 (ORPHA:90321, occasional); Cockayne syndrome type 2 (ORPHA:90322, occasional)
- ST14: autosomal recessive congenital ichthyosis 11 (OMIM:602400, 3/4)
- RIMS2: cone-rod synaptic disorder syndrome, congenital nonprogressive (OMIM:618970, 7/7)
- CEP78: cone-rod dystrophy and hearing loss 1 (OMIM:617236, 1/3)
- CNGB3: achromatopsia 3 (OMIM:262300, 3/3); Progressive cone dystrophy (ORPHA:1871, very frequent); Achromatopsia (ORPHA:49382, very frequent)
- ERAP1: Behçet disease (ORPHA:117, very frequent)
- RPGRIP1 (RPGR interacting protein 1): Cone rod dystrophy (ORPHA:1872, very frequent); Leber congenital amaurosis (ORPHA:65, frequent); cone-rod dystrophy 13 (OMIM:608194, 5/5); 1 more
- TTC8: Bardet-Biedl syndrome (ORPHA:110, frequent); Retinitis pigmentosa (ORPHA:791, very frequent); retinitis pigmentosa 51 (OMIM:613464)
- LZTFL1 (leucine zipper transcription factor like 1): Bardet-Biedl syndrome (ORPHA:110, frequent)
- IFT74: Bardet-Biedl syndrome (ORPHA:110, frequent)
- TLCD3B: Cone rod dystrophy (ORPHA:1872, very frequent); cone-rod dystrophy 22 (OMIM:619531, 2/4)
- OFD1: retinitis pigmentosa 23 (OMIM:300424, 1/2); Retinitis pigmentosa (ORPHA:791, very frequent)
- MPLKIP: Trichothiodystrophy (ORPHA:33364, occasional)
- ERCC6: Cockayne syndrome type 3 (ORPHA:90324, occasional); Cockayne syndrome type 1 (ORPHA:90321, occasional); Cockayne syndrome type 2 (ORPHA:90322, occasional)
- POMGNT1: Retinitis pigmentosa (ORPHA:791, very frequent)
- NPHP1: Bardet-Biedl syndrome (ORPHA:110, frequent)
- PAX6: Isolated aniridia (ORPHA:250923, occasional)
- PRCD: Retinitis pigmentosa (ORPHA:791, very frequent)
- HADHA: Long chain 3-hydroxyacyl-CoA dehydrogenase deficiency (ORPHA:5, very frequent)
- C1QTNF5: Late-onset retinal degeneration (ORPHA:67042, occasional)
- MFSD8: Cone rod dystrophy (ORPHA:1872, very frequent)
- PRPF31 (pre-mRNA processing factor 31): Retinitis pigmentosa (ORPHA:791, very frequent)
- MC1R: Oculocutaneous albinism type 2 (ORPHA:79432, frequent)
- CFAP410: Retinal Dystrophy with or without Macular Staphyloma (OMIM:617547); Cone rod dystrophy (ORPHA:1872, very frequent)
- NMNAT1: Cone rod dystrophy (ORPHA:1872, very frequent); Leber congenital amaurosis (ORPHA:65, frequent); Leber congenital amaurosis 9 (OMIM:608553, occasional)
- ERCC2: Trichothiodystrophy (ORPHA:33364, occasional); Xeroderma pigmentosum (ORPHA:910, occasional); trichothiodystrophy 1, photosensitive (OMIM:601675); 1 more
- GPR143: X-linked recessive ocular albinism (ORPHA:54, very frequent); X-linked recessive ocular albinism (OMIM:300500, 29/29)
- CNGA1: Retinitis pigmentosa (ORPHA:791, very frequent)
- HPS6: Hermansky-Pudlak syndrome 6 (OMIM:614075, 2/2)
- ROM1: Retinitis pigmentosa (ORPHA:791, very frequent)
- AIRE: Autoimmune polyendocrinopathy type 1 (ORPHA:3453, frequent)
- GNB3 (G protein subunit beta 3): congenital stationary night blindness 1H (OMIM:617024, 2/4)
- SCLT1: Bardet-Biedl syndrome (ORPHA:110, frequent)
- CLTRN: Hartnup disease (ORPHA:2116, frequent)
- GDF6: Leber congenital amaurosis (ORPHA:65, frequent)
- KRT5: Autosomal dominant generalized epidermolysis bullosa simplex, severe form (ORPHA:79396, occasional)
- RNU4-2: Retinitis pigmentosa (ORPHA:791, very frequent)
- RNU6-8: Retinitis pigmentosa (ORPHA:791, very frequent)
- LYST: Chédiak-Higashi syndrome (ORPHA:167, frequent); Chediak-Higashi syndrome (OMIM:214500)
- TYR: oculocutaneous albinism type 1A (OMIM:203100); oculocutaneous albinism type 1B (OMIM:606952); Oculocutaneous albinism type 1A (ORPHA:79431, very frequent); 1 more
- XPC: Xeroderma pigmentosum (ORPHA:910, occasional); xeroderma pigmentosum group C (OMIM:278720)
- DBR1: Trichothiodystrophy (ORPHA:33364, occasional)
- CLRN1: Retinitis pigmentosa (ORPHA:791, very frequent)
- WNT10A: odonto-onycho-dermal dysplasia (OMIM:257980, 3/10); tooth agenesis, selective, 4 (OMIM:150400, 3/11)
- IL10: Behçet disease (ORPHA:117, very frequent)
- BBS9: Bardet-Biedl syndrome (ORPHA:110, frequent)
- IKZF2: ICHAD syndrome (OMIM:621234, 1/1)
- HPD: Tyrosinemia type 3 (ORPHA:69723, occasional)
- FSCN2: Retinitis pigmentosa (ORPHA:791, very frequent)
- SNRNP200: Retinitis pigmentosa (ORPHA:791, very frequent)
- RNU6-9: Retinitis pigmentosa (ORPHA:791, very frequent)
- TULP1: Leber congenital amaurosis (ORPHA:65, frequent); Retinitis pigmentosa (ORPHA:791, very frequent)
- CACNA2D4: Cone rod dystrophy (ORPHA:1872, very frequent); retinal cone dystrophy 4 (OMIM:610478)
- ANTXR1: GAPO syndrome (OMIM:230740)
- CTNS: nephropathic cystinosis (OMIM:219800); ocular cystinosis (OMIM:219750, 3/4); Infantile nephropathic cystinosis (ORPHA:411629, very frequent); 3 more
- LRAT: Leber congenital amaurosis (ORPHA:65, frequent); Retinitis pigmentosa (ORPHA:791, very frequent); Severe early-childhood-onset retinal dystrophy (ORPHA:364055, occasional); 1 more
- FZD5: microphthalmia/coloboma 11 (OMIM:620731, 1/17)
- ATF6: Cone rod dystrophy (ORPHA:1872, very frequent); Achromatopsia (ORPHA:49382, very frequent); achromatopsia 7 (OMIM:616517, 5/6)
- SEMA4A: Cone rod dystrophy (ORPHA:1872, very frequent); cone-rod dystrophy 10 (OMIM:610283); Retinitis pigmentosa (ORPHA:791, very frequent)
- NRL: Retinitis pigmentosa (ORPHA:791, very frequent)
- AHI1: Retinitis pigmentosa (ORPHA:791, very frequent)
- TRANK1: Kleine-Levin syndrome (ORPHA:33543, frequent)
- GNAT2: achromatopsia 4 (OMIM:613856); Progressive cone dystrophy (ORPHA:1871, very frequent); Achromatopsia (ORPHA:49382, very frequent)
- CARS1: Trichothiodystrophy (ORPHA:33364, occasional)
- ARL2BP: Retinitis pigmentosa (ORPHA:791, very frequent)
- CERKL: Retinitis pigmentosa (ORPHA:791, very frequent)
- PRPF4: Retinitis pigmentosa (ORPHA:791, very frequent)
- PRPH2: Cone rod dystrophy (ORPHA:1872, very frequent); Leber congenital amaurosis (ORPHA:65, frequent); Retinitis punctata albescens (ORPHA:52427, frequent); 5 more
- PNPLA6: Boucher-Neuhauser syndrome (OMIM:215470)
- SAG: Retinitis pigmentosa (ORPHA:791, very frequent)
- SCN1A: migraine, familial hemiplegic, 3 (OMIM:609634, 16/18)
- KIAA1549: Retinitis pigmentosa (ORPHA:791, very frequent)
- CFAP20: Retinitis pigmentosa (ORPHA:791, very frequent)
- HLA-A: Birdshot chorioretinopathy (ORPHA:179, frequent)
- CFH: Autosomal dominant drusen (ORPHA:75376, occasional)
- ITGB6: Alopecia-intellectual disability syndrome (ORPHA:2850, frequent)
- PCARE: Retinitis pigmentosa (ORPHA:791, very frequent)
- COL4A1: retinal arterial tortuosity (OMIM:180000, 1/3)
- REEP6: Retinitis pigmentosa (ORPHA:791, very frequent)
- CACNA1F: X-linked cone-rod dystrophy 3 (OMIM:300476, occasional); Cone rod dystrophy (ORPHA:1872, very frequent)
- PLCD1: Leukonychia totalis (ORPHA:2387, frequent)
- MAK: Retinitis pigmentosa (ORPHA:791, very frequent)
- CCR1: Behçet disease (ORPHA:117, very frequent)
- RDH12: Leber congenital amaurosis (ORPHA:65, frequent); Retinitis pigmentosa (ORPHA:791, very frequent)
- WDPCP (WD repeat containing planar cell polarity effector): Bardet-Biedl syndrome (ORPHA:110, frequent)
- FAM161A: Retinitis pigmentosa (ORPHA:791, very frequent)
- KRT12 (keratin 12): corneal dystrophy, Meesmann, 1 (OMIM:122100)
- GUCA1A (guanylate cyclase activator 1A): Cone rod dystrophy (ORPHA:1872, very frequent); Progressive cone dystrophy (ORPHA:1871, very frequent); cone dystrophy 3 (OMIM:602093)
- DRAM2: Cone rod dystrophy (ORPHA:1872, very frequent); cone-rod dystrophy 21 (OMIM:616502, occasional)
- EPCAM: Congenital tufting enteropathy (ORPHA:92050, occasional)
- ARL6: Bardet-Biedl syndrome (ORPHA:110, frequent); Retinitis pigmentosa (ORPHA:791, very frequent)
- BBS5: Bardet-Biedl syndrome (ORPHA:110, frequent)
- VSX1: Posterior polymorphous corneal dystrophy (ORPHA:98973, very rare)
- HLA-B: Behçet disease (ORPHA:117, very frequent); Reactive arthritis (ORPHA:29207, occasional); Stevens-Johnson syndrome (ORPHA:36426, occasional)
- GTF2H5: Trichothiodystrophy (ORPHA:33364, occasional)
- HKDC1: Retinitis pigmentosa (ORPHA:791, very frequent)
- ABCA4: Cone rod dystrophy (ORPHA:1872, very frequent); Retinitis pigmentosa (ORPHA:791, very frequent)
- PTPN22: Vogt-Koyanagi-Harada disease (ORPHA:3437, occasional)
- RBP3: Retinitis pigmentosa (ORPHA:791, very frequent)
- OPN1MW (opsin 1, medium wave sensitive): Cone rod dystrophy (ORPHA:1872, very frequent); blue cone monochromacy (OMIM:303700); Blue cone monochromatism (ORPHA:16, occasional)
- GUSB: mucopolysaccharidosis type 7 (OMIM:253220, 6/20)
- MKS1: Bardet-Biedl syndrome (ORPHA:110, frequent)
- CABP4: Leber congenital amaurosis (ORPHA:65, frequent); Severe early-childhood-onset retinal dystrophy (ORPHA:364055, occasional); cone-rod synaptic disorder, congenital nonprogressive (OMIM:610427)
- KIZ: Retinitis pigmentosa (ORPHA:791, very frequent)
- TMEM216: Retinitis pigmentosa (ORPHA:791, very frequent)
- HK1 (hexokinase 1): retinitis pigmentosa 79 (OMIM:617460)
- OPN1SW: Tritanopia (ORPHA:88629, occasional)
- CA4: Retinitis pigmentosa (ORPHA:791, very frequent)
- GTF2E2: Trichothiodystrophy (ORPHA:33364, occasional)
- FAS: Vogt-Koyanagi-Harada disease (ORPHA:3437, occasional); Behçet disease (ORPHA:117, very frequent)
- MCAT: optic atrophy 15 (OMIM:620583, 1/1)
- BBS10 (Bardet-Biedl syndrome 10): Bardet-Biedl syndrome (ORPHA:110, frequent)
- UNC119: Cone rod dystrophy (ORPHA:1872, very frequent); cone-rod dystrophy 24 (OMIM:620342, 2/3)
- RPGR: Cone rod dystrophy (ORPHA:1872, very frequent); X-linked cone-rod dystrophy 1 (OMIM:304020); Achromatopsia (ORPHA:49382, very frequent); 2 more
- POLA1: X-linked reticulate pigmentary disorder (OMIM:301220, 12/12)
- TGFBI: Granular corneal dystrophy type I (ORPHA:98962, occasional); Lattice corneal dystrophy type I (ORPHA:98964, frequent); Thiel-Behnke corneal dystrophy (ORPHA:98960, frequent); 2 more
- HPS1: Hermansky-Pudlak syndrome 1 (OMIM:203300, 3/3)
- DHDDS: Retinitis pigmentosa (ORPHA:791, very frequent)
- KCNJ13: Leber congenital amaurosis (ORPHA:65, frequent); Leber congenital amaurosis 16 (OMIM:614186); Severe early-childhood-onset retinal dystrophy (ORPHA:364055, occasional)
- LRP1: Keratosis follicularis spinulosa decalvans (ORPHA:2340, occasional)
- AP3D1 (adaptor related protein complex 3 subunit delta 1): X-linked recessive ocular albinism (ORPHA:54, very frequent); Ocular albinism with late-onset sensorineural deafness (ORPHA:1000, very frequent)
- NLRP3: keratitis fugax hereditaria (OMIM:148200)
- AHSG: Alopecia-intellectual disability syndrome (ORPHA:2850, frequent)
- AFG3L2: optic atrophy 12 (OMIM:618977, 2/2)
- PRPF3 (pre-mRNA processing factor 3): Retinitis pigmentosa (ORPHA:791, very frequent)
- MYOC: Congenital glaucoma (ORPHA:98976, frequent)
- BBS4: Bardet-Biedl syndrome (ORPHA:110, frequent)
- DDB2: Xeroderma pigmentosum (ORPHA:910, occasional); xeroderma pigmentosum group E (OMIM:278740)
- IMPG2: Retinitis pigmentosa (ORPHA:791, very frequent)
- CLCC1: retinitis pigmentosa 32 (OMIM:609913)
- UBAC2 (UBA domain containing 2): Behçet disease (ORPHA:117, very frequent)
- IDH3B: Retinitis pigmentosa (ORPHA:791, very frequent)
- RAB28: Cone rod dystrophy (ORPHA:1872, very frequent)
- CNGA3: Cone rod dystrophy (ORPHA:1872, very frequent); Achromatopsia (ORPHA:49382, very frequent); achromatopsia 2 (OMIM:216900, 2/2)
- ERCC4: Cockayne syndrome type 1 (ORPHA:90321, occasional); Xeroderma pigmentosum (ORPHA:910, occasional)
- BBIP1: Bardet-Biedl syndrome (ORPHA:110, frequent)
- TIMM8A: deafness dystonia syndrome (OMIM:304700); Mohr-Tranebjaerg syndrome (ORPHA:52368, occasional)
- LCA5 (lebercilin LCA5): Leber congenital amaurosis (ORPHA:65, frequent); Severe early-childhood-onset retinal dystrophy (ORPHA:364055, occasional)
- IFT172: Bardet-Biedl syndrome (ORPHA:110, frequent); Retinitis pigmentosa (ORPHA:791, very frequent)
- IFT43: Retinitis pigmentosa (ORPHA:791, very frequent)
- LSS: Alopecia-intellectual disability syndrome (ORPHA:2850, frequent)
- ZNF513 (zinc finger protein 513): Retinitis pigmentosa (ORPHA:791, very frequent)
- BBS1: Bardet-Biedl syndrome (ORPHA:110, frequent); Retinitis pigmentosa (ORPHA:791, very frequent)
- PRPF6: Retinitis pigmentosa (ORPHA:791, very frequent)
- COL8A2: Posterior polymorphous corneal dystrophy (ORPHA:98973, very rare)
- MBTPS1 (membrane bound transcription factor peptidase, site 1): cataract, alopecia, oral mucosal disorder, and psoriasis-like syndrome (OMIM:621252, 2/2)
- BLOC1S5: Hermansky-Pudlak syndrome 11 (OMIM:619172, 1/2)
- BBS2: Bardet-Biedl syndrome (ORPHA:110, frequent); Retinitis pigmentosa (ORPHA:791, very frequent)
- GALC: Infantile Krabbe disease (ORPHA:206436, occasional)
- IDH3A: Retinitis pigmentosa (ORPHA:791, very frequent)
- IMPG1: Retinitis pigmentosa (ORPHA:791, very frequent)
- PIKFYVE: fleck corneal dystrophy (OMIM:121850)
- TAT: Tyrosinemia type 2 (ORPHA:28378, frequent)
- MBTPS2: Ichthyosis follicularis-alopecia-photophobia syndrome (ORPHA:2273, very frequent); Keratosis follicularis spinulosa decalvans (ORPHA:2340, occasional); keratosis follicularis spinulosa decalvans, X-linked (OMIM:308800); 1 more
- KLRC4: Behçet disease (ORPHA:117, very frequent)
- SREBF1: hereditary mucoepithelial dysplasia (OMIM:158310, 5/7); IFAP syndrome 2 (OMIM:619016, 10/12)
- SLC39A4: Acrodermatitis enteropathica (ORPHA:37, frequent)
- UBAP1L: Cone rod dystrophy (ORPHA:1872, very frequent); Zeitz-Han retinal dystrophy (OMIM:621558, 2/2)
- RLBP1: Retinitis punctata albescens (ORPHA:52427, frequent); Retinitis pigmentosa (ORPHA:791, very frequent)
- RDH5: Retinitis punctata albescens (ORPHA:52427, frequent)
- MAPT: Classic progressive supranuclear palsy syndrome (ORPHA:240071, frequent); supranuclear palsy, progressive, 1 (OMIM:601104)
- NR2E3: retinitis pigmentosa 37 (OMIM:611131, 4/13); Retinitis pigmentosa (ORPHA:791, very frequent)
- RGS9BP (regulator of G protein signaling 9 binding protein): Bradyopsia (ORPHA:75374, very frequent); prolonged electroretinal response suppression 2 (OMIM:620344, 5/5)
- USH2A: Retinitis pigmentosa (ORPHA:791, very frequent)
- CHST6: Macular corneal dystrophy (ORPHA:98969, occasional); macular corneal dystrophy (OMIM:217800)
- RGR: Retinitis pigmentosa (ORPHA:791, very frequent)
- CEP250: cone-rod dystrophy and hearing loss 2 (OMIM:618358, 1/2)
- GRHL2: Posterior polymorphous corneal dystrophy (ORPHA:98973, very rare)
- FDXR: multiple mitochondrial dysfunctions syndrome 9B (OMIM:620887, 1/4)
- ARL3: Retinitis pigmentosa (ORPHA:791, very frequent)
- PCNA: ataxia-telangiectasia-like disorder 2 (OMIM:615919, 4/4); PCNA-related progressive neurodegenerative photosensitivity syndrome (ORPHA:438134, very frequent)
- TEK: Congenital glaucoma (ORPHA:98976, frequent)
- IFNGR1: Behçet disease (ORPHA:117, very frequent)
- SCAPER: Bardet-Biedl syndrome (ORPHA:110, frequent); Retinitis pigmentosa (ORPHA:791, very frequent)
- MERTK (MER proto-oncogene, tyrosine kinase): Retinitis pigmentosa (ORPHA:791, very frequent)
- RIMS1: Cone rod dystrophy (ORPHA:1872, very frequent)
- C4A (complement C4A (Chido/Rodgers blood group)): Behçet disease (ORPHA:117, very frequent)
- IFT88: Retinitis pigmentosa (ORPHA:791, very frequent)
- IL23R: Behçet disease (ORPHA:117, very frequent)
- NEK2: Retinitis pigmentosa (ORPHA:791, very frequent)
- ADAM9: Cone rod dystrophy (ORPHA:1872, very frequent)
- CLN3: retinitis pigmentosa 101 (OMIM:621548, 4/4)
- CRX (cone-rod homeobox): Cone rod dystrophy (ORPHA:1872, very frequent); Leber congenital amaurosis (ORPHA:65, frequent); Retinitis pigmentosa (ORPHA:791, very frequent); 1 more
- ERCC5: Xeroderma pigmentosum (ORPHA:910, occasional)
- FOXC1: Isolated aniridia (ORPHA:250923, occasional)
- CNNM4: Jalili syndrome (ORPHA:1873, very frequent); Jalili syndrome (OMIM:217080, 5/6)
- ATXN7: Spinocerebellar ataxia type 7 (ORPHA:94147, occasional)
- CRYGC: cataract 2, multiple types (OMIM:604307, occasional)
- IL12A-AS1: Behçet disease (ORPHA:117, very frequent)
- TLR4: Behçet disease (ORPHA:117, very frequent)
- KRT3: corneal dystrophy, Meesmann, 2 (OMIM:618767)
- ALDH3A2: Sjögren-Larsson syndrome (ORPHA:816, frequent); Sjogren-Larsson syndrome (OMIM:270200, 22/24)
- GJA1: Autosomal dominant palmoplantar keratoderma and congenital alopecia (ORPHA:1010, very rare)
- CEP290: Leber congenital amaurosis (ORPHA:65, frequent); Bardet-Biedl syndrome (ORPHA:110, frequent)
- CFI: Autosomal dominant drusen (ORPHA:75376, occasional)
- HARS1: Usher syndrome type 3B (OMIM:614504, 3/3)
- TP63: ectrodactyly, ectodermal dysplasia, and cleft lip-palate syndrome 3 (OMIM:604292); EEC syndrome (ORPHA:1896, frequent)
- CDHR1: Cone rod dystrophy (ORPHA:1872, very frequent); cone-rod dystrophy 15 (OMIM:613660, occasional); Retinitis pigmentosa (ORPHA:791, very frequent)
- OPN1LW: Cone rod dystrophy (ORPHA:1872, very frequent); blue cone monochromacy (OMIM:303700); Blue cone monochromatism (ORPHA:16, occasional)
- MCOLN1: Mucolipidosis type IV (ORPHA:578, very frequent); mucolipidosis type IV (OMIM:252650)
- PDE6H: achromatopsia 6 (OMIM:610024, 3/3); Achromatopsia (ORPHA:49382, very frequent)
- PDE6G: Retinitis pigmentosa (ORPHA:791, very frequent)
- AP1B1: ichthyosiform erythroderma, corneal involvement, and hearing loss (OMIM:242150)
- RP2: Retinitis pigmentosa (ORPHA:791, very frequent)
- COL17A1: Epithelial recurrent erosion dystrophy (ORPHA:293381, frequent); epithelial recurrent erosion dystrophy (OMIM:122400)
- RP1L1: Retinitis pigmentosa (ORPHA:791, very frequent)
- KRT14: Autosomal dominant generalized epidermolysis bullosa simplex, severe form (ORPHA:79396, occasional)
- RNU6-1: Retinitis pigmentosa (ORPHA:791, very frequent)
- EFEMP1: Autosomal dominant drusen (ORPHA:75376, occasional)
- NLRP1: autoinflammation with arthritis and dyskeratosis (OMIM:617388, 1/3)
- SPATA7: Leber congenital amaurosis (ORPHA:65, frequent); Retinitis pigmentosa (ORPHA:791, very frequent); Severe early-childhood-onset retinal dystrophy (ORPHA:364055, occasional)
- DCT: oculocutaneous albinism type 8 (OMIM:619165, 1/2)
- TTLL5: Cone rod dystrophy (ORPHA:1872, very frequent)
- HLA-DRB1: Vogt-Koyanagi-Harada disease (ORPHA:3437, occasional); sarcoidosis (OMIM:181000)
- RTN4IP1: optic atrophy 10 with or without ataxia, impaired intellectual development, and seizures (OMIM:616732, 5/6)
- LAMP2: Danon disease (ORPHA:34587, occasional)
- ERCC3: Trichothiodystrophy (ORPHA:33364, occasional); Xeroderma pigmentosum (ORPHA:910, occasional)
- TARS1: Trichothiodystrophy (ORPHA:33364, occasional)
- SAXO6: Retinitis pigmentosa (ORPHA:791, very frequent)
- IFT27: Bardet-Biedl syndrome (ORPHA:110, frequent)
- ALMS1: Alstrom syndrome (OMIM:203800, 1/1); Alström syndrome (ORPHA:64, frequent); Leber congenital amaurosis (ORPHA:65, frequent); 1 more
- CEP19: Bardet-Biedl syndrome (ORPHA:110, frequent)
- GJB6: KID syndrome (ORPHA:477, frequent); Clouston syndrome (OMIM:129500)
- ELOVL1: ichthyotic keratoderma, spasticity, hypomyelination, and dysmorphic facial features (OMIM:618527, 1/2)
- RPE65 (retinoid isomerohydrolase RPE65): Leber congenital amaurosis (ORPHA:65, frequent); Retinitis pigmentosa (ORPHA:791, very frequent); Severe early-childhood-onset retinal dystrophy (ORPHA:364055, occasional)
- ARHGEF18: Retinitis pigmentosa (ORPHA:791, very frequent)
- IFT140: Leber congenital amaurosis (ORPHA:65, frequent); Retinitis pigmentosa (ORPHA:791, very frequent)
- SLC1A3: episodic ataxia type 6 (OMIM:612656); Episodic ataxia type 6 (ORPHA:209967, very frequent)
- CNGB1: Retinitis pigmentosa (ORPHA:791, very frequent)
- COQ8B: Retinitis pigmentosa (ORPHA:791, very frequent)
- KCNV2: cone dystrophy with supernormal rod response (OMIM:610356)
- NOTCH2NLC: oculopharyngodistal myopathy 3 (OMIM:619473, 1/6)
- ERCC1: Cockayne syndrome type 2 (ORPHA:90322, occasional)
- POLH: Xeroderma pigmentosum variant (ORPHA:90342, frequent); xeroderma pigmentosum variant type (OMIM:278750)
- SDCCAG8 (SHH signaling and ciliogenesis regulator SDCCAG8): Bardet-Biedl syndrome (ORPHA:110, frequent)
- POC1B: Cone rod dystrophy (ORPHA:1872, very frequent)
- RP9: Retinitis pigmentosa (ORPHA:791, very frequent)
- BBS12 (Bardet-Biedl syndrome 12): Bardet-Biedl syndrome (ORPHA:110, frequent)
- IL12A: Behçet disease (ORPHA:117, very frequent)
- PCYT1A: Leber congenital amaurosis (ORPHA:65, frequent)
- PITPNM3: Cone rod dystrophy (ORPHA:1872, very frequent); cone-rod dystrophy 5 (OMIM:600977)
- ZNF408: retinitis pigmentosa 72 (OMIM:616469, 2/3); Retinitis pigmentosa (ORPHA:791, very frequent)
- RGS9: prolonged electroretinal response suppression 1 (OMIM:608415, 5/5); Bradyopsia (ORPHA:75374, very frequent)
- GTF2H4: (OMIM:621435, 1/1)
- DHX38: Retinitis pigmentosa (ORPHA:791, very frequent)
- AARS1: Trichothiodystrophy (ORPHA:33364, occasional)
- DKK1: Arnold-Chiari malformation type I (ORPHA:268882, occasional)
- TRIM44: Isolated aniridia (ORPHA:250923, occasional)
- PSAP: Infantile Krabbe disease (ORPHA:206436, occasional)
- AHR: foveal hypoplasia 3 (OMIM:620958, 1/1); Retinitis pigmentosa (ORPHA:791, very frequent)
- TACSTD2: Gelatinous drop-like corneal dystrophy (ORPHA:98957, very frequent); gelatinous drop-like corneal dystrophy (OMIM:204870)
- RAX2: Cone rod dystrophy (ORPHA:1872, very frequent); cone-rod dystrophy 11 (OMIM:610381, occasional)
- EYS: Retinitis pigmentosa (ORPHA:791, very frequent); retinitis pigmentosa 25 (OMIM:602772)
- OVOL2: posterior polymorphous corneal dystrophy 1 (OMIM:122000); Posterior polymorphous corneal dystrophy (ORPHA:98973, very rare)
- LRMDA: oculocutaneous albinism type 7 (OMIM:615179)
- EDNRA: migraine (OMIM:157300)
- MEFV (MEFV innate immunity regulator, pyrin): Behçet disease (ORPHA:117, very frequent)
- FSD1L: Cone rod dystrophy (ORPHA:1872, very frequent); Retinitis pigmentosa (ORPHA:791, very frequent)
- RP1: Retinitis pigmentosa (ORPHA:791, very frequent)
- AIPL1: Cone rod dystrophy (ORPHA:1872, very frequent); Leber congenital amaurosis (ORPHA:65, frequent)
- IMPDH1: Leber congenital amaurosis (ORPHA:65, frequent); Retinitis pigmentosa (ORPHA:791, very frequent)
- CYP1B1: Congenital glaucoma (ORPHA:98976, frequent)
- MFRP: isolated microphthalmia 5 (OMIM:611040, occasional)
- INPP5E: MORM syndrome (ORPHA:75858)
- NOD2: Blau syndrome (ORPHA:90340, frequent)
- PROM1 (prominin 1): Cone rod dystrophy (ORPHA:1872, very frequent); Retinitis pigmentosa (ORPHA:791, very frequent)
- AGBL5: Retinitis pigmentosa (ORPHA:791, very frequent)
- SLC7A14: Retinitis pigmentosa (ORPHA:791, very frequent)
- PDE6C: Progressive cone dystrophy (ORPHA:1871, very frequent); cone dystrophy 4 (OMIM:613093, 5/7); Achromatopsia (ORPHA:49382, very frequent)
- ITM2B: retinal dystrophy with inner retinal dysfunction and ganglion cell anomalies (OMIM:616079, 9/9)
- BEST1: Retinitis pigmentosa (ORPHA:791, very frequent)
- PDE6A (phosphodiesterase 6A): Retinitis pigmentosa (ORPHA:791, very frequent)
- STAT4: Behçet disease (ORPHA:117, very frequent)
- RNU6-2: Retinitis pigmentosa (ORPHA:791, very frequent)
- PRPF8: Retinitis pigmentosa (ORPHA:791, very frequent)
- GUCY2D: Cone rod dystrophy (ORPHA:1872, very frequent); Leber congenital amaurosis (ORPHA:65, frequent); Leber congenital amaurosis 1 (OMIM:204000, 1/5); 1 more
- ELOVL4: ichthyosis, spastic quadriplegia, and impaired intellectual development (OMIM:614457, 1/2)
- CFAP418: Cone rod dystrophy (ORPHA:1872, very frequent); Bardet-Biedl syndrome (ORPHA:110, frequent); cone-rod dystrophy 16 (OMIM:614500); 1 more
- MKKS: Bardet-Biedl syndrome (ORPHA:110, frequent)
- HGSNAT: Retinitis pigmentosa (ORPHA:791, very frequent)
- GAN: giant axonal neuropathy 1 (OMIM:256850, 1/1)
- IKZF1: Stevens-Johnson syndrome (ORPHA:36426, occasional)
- OTX2 (orthodenticle homeobox 2): Leber congenital amaurosis (ORPHA:65, frequent); Severe early-childhood-onset retinal dystrophy (ORPHA:364055, occasional)
- KLHL7: Retinitis pigmentosa (ORPHA:791, very frequent)

Genes in whose patients this phenotype was looked for and not seen (3):
- DCN (decorin): congenital stromal corneal dystrophy (OMIM:610048, 0/11)
- TULP1 : Leber congenital amaurosis 15 (OMIM:613843, 0/7)
- RPE65 : Leber congenital amaurosis 2 (OMIM:204100, 0/14)

Identifier: HP:0000613
Synonyms: Extreme sensitivity of the eyes to light; Light hypersensitivity; Photodysphoria
Parent terms: is a Abnormality of vision; is a Sensory hypersensitivity
